# cone cell pedicle

Organism: Homo sapiens
Source: Gene Ontology annotations
Aspect: cellular component
Evidence codes: IEA electronic annotation

A specialized axon terminus which is produced by retinal cone cells. Pedicles are large, conical, flat end-feet (8-10 micrometers diameter) of the retinal cone axon that lie more or less side by side on the same plane at the outer edge of the outer plexiform layer (OPL).

Genes annotated directly (2):
- MPP4 (MAGUK p55 scaffold protein 4): located in, IEA
- SLC32A1 (solute carrier family 32 member 1): located in, IEA

Identifier: GO:0044316
Synonyms: cone pedicle
Parent terms: is a axon terminus
